Organism: Homo sapiens
Source: Enrichr library ARCHS4 TFs Coexp
Set type: genes whose expression correlates most with the named gene across public RNA-seq samples
Resource: http://amp.pharm.mssm.edu/archs4

Genes (299):
DMD, PRKAA2, TTN, PACSIN3, THNSL2, CALML6, ZYG11B, PHKA1, NEB, MYL3, RAD23A, ALPK2, CACNG6, NOS1, MYH1, APOBEC2, SPTB, SYNPO2L, ITGB1BP2, PPP1R3A, ZNF106, RTN2, MYOZ2, PYGM, FLNC,
KIF21B, ENO3, RP11-451G4.2, SGCD, BIN1, HHATL, COX6A2, MAPT, MYL1, EMC10, STYXL2, PA2G4P2, FHL3, MYOZ3, ACO2, PTP4A3, ITIH6, TPM2, OBSCN, PERM1, ANKRD2, DUSP29, HRC, ANKRD23, SLC25A4,
NEURL1, CYB5R1, SMTNL2, FXYD1, DDIT4L, FSD2, SHISA4, ASB15, MYOM3, LRRC2, KLHL30, NRAP, SST, ALPK3, PCSK1, CACNA1S, MYL2, CACNG1, ASB2, LRRC30, ATP2A1, JPH1, SMPX, MYOZ1, LRRC20,
KCNJ11, TCAP, KLHL40, ATP2A2, JPH2, CLIC5, SVIL, NFE2L1, MYO18B, SEMA6C, MYOM2, MYL11, TCEA3, MPZ, TNNI2, PLCD4, UCN2, NNT, HSPB2-C11orf52, CMYA5, CFL2, IDI2, STBD1, MAFA, SGCG,
FBXO32, ABLIM2, SCN1B, SCN4A, PROB1, PLPP7, MYBPC1, LRRC39, CHRNA10, AMPD1, LMOD2, COQ8A, ART3, USP13, RBM24, CAP2, COL11A2, GAMT, PRKAG3, MB, COL22A1, HSPB7, CHRM4, DUSP13B, SMTNL1,
ACTN3, PDLIM5, TNNT1, LDB3, SUN1, RBFOX1, PFKM, C10orf71, AK1, FRG2DP, TRIM7, PGM1, MYO18A, MFN2, IL17D, TMEM52, ADSS1, DHRS7C, MYBPC2, SNTA1, STRIP2, NT5C1A, ADPRHL1, LBX1, SLC45A2,
PPDPFL, NIPSNAP2, GPD1L, CKMT2, SOX10, ANKRD39, PCDHGC4, COQ10A, CH17-472G23.4, ACTA1, HSPB6, SPEG, PDE4DIP, KBTBD13, UCP3, DNAJB5, RYR1, KIF13A, ATP1B4, EEF1A2, SYNPO2, RP11-96J15.2, CA3, MYH2, WI2-1896O14.1,
POPDC3, SLC25A12, HJV, SYPL2, PEBP4, SYNM, PPP1R1A, SLN, MACROD1, MYF6, CKM, CASQ1, ACHE, MYADML2, TNNC2, CTNNA3, ASB11, COX7A1, ASB5, SMARCD3, SH3BGR, CAND2, LRRC14B, CLCN1, RASA4B,
HFM1, KBTBD12, CSRP3, IP6K3, HSPB8, NMRK2, KCNJ12, GYS1, GOT1, CACNB1, FHL1, TACC2, MAMSTR, XPO4, BTBD1, KLHL38, XIRP1, TRPM1, KLHL31, TRIM63, PKIA, FITM1, TNNC1, CAV3, UBR3,
SMYD1, DES, PARVB, ENTREP1, PPP3CB, AGL, AC013461.1, ART1, ASB12, STAC3, PLN, TXLNB, VGLL2, RP11-766F14.2, ASB10, RNF115, TRDN, RHOBTB1, XIRP2, YIPF7, TRIM54, SYNPO, LDHD, MAGEC1, LMCD1,
RPL3L, RRAD, DUSP26, PHKG1, PFKFB1, FBXO40, GOT2, FABP3, UNC45B, RPL7P3, MYH7, TMEM38A, FILIP1, PGAM2, MITF, S100A1, SMCO1, SLC24A5, SRL, ABRA, MYPN, PHACTR1, KCNS3, KLHL41, ACTN2,
DCAF6, FYCO1, CACNA2D1, PPP1R3C, MSS51, ST3GAL5, TMOD4, TNNT3, NDUFS1, MUSTN1, MYH6, MYLK2, MLIP, EGFLAM, EXOC3, SLC25A34, CORO6, AC007325.4, PDLIM3, TNNI1, FBP2, SGCA, MYOT, MYOM1

Gene set: RXRG human tf ARCHS4 coexpression
